GO term: detoxification of mercury ion
Species: Mus musculus
Database: Gene Ontology annotations
Description: Any process that reduce or remove the toxicity of mercuric ion. These include transport of mercury away from sensitive areas and to compartments or complexes whose purpose is sequestration of mercury ion and/or reduction of mercury ion (Hg[II]) to metallic mercury (Hg[0]).
Identifier: GO:0050787
Parent terms: is a detoxification of inorganic compound; part of response to mercury ion
Child terms with annotated genes: mercury ion transport (2)
Aspect: biological process
Evidence codes: IMP mutant phenotype; ISO sequence orthology

Genes annotated directly (2):
- Abcc2 (ATP-binding cassette, sub-family C member 2): involved in, ISO
- Park7 (Parkinson disease (autosomal recessive, early onset) 7): involved in, IMP PMID:23792957

Further genes annotated to more specific terms (1):
Slc39a8
